Organism: Drosophila melanogaster
Source: Gene Ontology annotations
Aspect: biological process
Evidence codes: IMP mutant phenotype

Genes annotated directly (1):
- Klp67A (Kinesin-like protein at 67A): involved in, IMP PMID:13679514

GO term: generative cell mitosis
The process in which the generative cell divides by mitosis to form two haploid cells. These will subsequently differentiate into sperm cells.
Identifier: GO:0055047
Parent terms: is a mitotic nuclear division; part of male gamete generation
